FBXO46 (Homo sapiens): relations recorded in curated interaction databases

FBXO46 interacts with CAPZA2 (IntAct/BioGRID) [PMID 26496610]; COPS5 (IntAct/BioGRID) [PMID 18850735, 21145461]; CUL1 (BioGRID) [PMID 23319600, 29103612, 35813202]; DDX39A (BioGRID) [PMID 32393512]; DDX5 (BioGRID) [PMID 23658844]; DHX9 (BioGRID) [PMID 23658844]; EMILIN1 (IntAct/BioGRID) [PMID 28514442]; ESR2 (BioGRID) [PMID 29509190]; FSD1 (IntAct/BioGRID) [PMID 26186194, 28514442]; HDLBP (BioGRID) [PMID 36244648]; HNRNPH1 (BioGRID) [PMID 26760575]; HNRNPR (BioGRID) [PMID 23658844]; LRFN4 (BioGRID) [PMID 26186194]; MAGEA11 (BioGRID) [PMID 32296183]; MCM4 (BioGRID) [PMID 23658844]; MYO18A (IntAct/BioGRID) [PMID 26496610]; MYO19 (IntAct/BioGRID) [PMID 26496610]; MYO1C (IntAct/BioGRID) [PMID 26496610]; NEXN (IntAct/BioGRID) [PMID 28514442]; PRKN (BioGRID) [PMID 35256949]; RAF1 (BioGRID) [PMID 36244648]; RNH1 (BioGRID) [PMID 33961781]; RUVBL1 (BioGRID) [PMID 23658844]; SDC1 (IntAct/BioGRID) [PMID 28514442]; SKP1 (IntAct/DIP/BioGRID) [PMID 19159283, 20596027, 22632967, 23658844, 27705803, 32296183 and 2 more].
FBXO46 interacts with SLC25A11 (BioGRID) [PMID 23658844]; SLC25A41 (IntAct/BioGRID) [PMID 28514442]; TCP1 (BioGRID) [PMID 23658844]; TOP3B (BioGRID) [PMID 35748872]; TRIM25 (BioGRID) [PMID 29117863].
FBXO46 is in a complex with CUL1 (IntAct) [PMID 14681455, 15520277, 30171069, 34445249]; RBX1 (IntAct) [PMID 14681455, 15520277, 30171069, 34445249]; SKP1 (IntAct) [PMID 14681455, 15520277, 30171069, 34445249].